GO term: positive regulation of cell cycle G2/M phase transition
Species: Arabidopsis thaliana
Database: Gene Ontology annotations
Description: Any signaling pathway that activates or increases the activity of a cell cycle cyclin-dependent protein kinase to modulate the switch from G2 phase to M phase of the cell cycle.
Identifier: GO:1902751
Synonyms: up regulation of cell cycle G2/M phase transition; up-regulation of cell cycle G2/M phase transition; upregulation of cell cycle G2/M phase transition
Parent terms: is a positive regulation of cell cycle phase transition; is a regulation of cell cycle G2/M phase transition
Regulates: positively regulates cell cycle G2/M phase transition
Child terms with annotated genes: positive regulation of G2/M transition of mitotic cell cycle (5)
Aspect: biological process
Evidence codes: IMP mutant phenotype

Genes annotated directly (1):
- SUV2 (protein dimerization): acts upstream of or within, IMP PMID:19619159

Further genes annotated to more specific terms (5):
AT2G40430, COP13, COP8, CSN5B, CSN5A
